Breast_Jones04_50genes_myoepithelial
Homo sapiens, GeneSigDB

Table 1b List of top 50 myoepithelial specific genes as determined by Statistical Analysis of Microarrays analysis Genes are ranked in order of fold change (myoepithelial over luminal) and are listed with their Sanger Institute Hver1.2.1 clone ID 8 and Ensembl accession number. 9 Genes highlighted in italics formed part of the discriminator genes identified by Prediction Analysis of Microarrays.

Tissue: Breast
Study organism: Human
Platform: Custom cDNA Array
Source paper: PMID 15126339, Table1b1

Genes (33):
- SLC1A5 (solute carrier family 1 member 5)
- TP63 (tumor protein p63)
- CTSC (cathepsin C)
- SFN (stratifin)
- CSTA (cystatin A)
- DKK3 (dickkopf Wnt signaling pathway inhibitor 3)
- LGALS7 (galectin 7)
- SERPINB5 (serpin family B member 5)
- CAV1 (caveolin 1)
- FABP5 (fatty acid binding protein 5)
- PLAT (plasminogen activator, tissue type)
- MT1B (metallothionein 1B)
- TIMP1 (TIMP metallopeptidase inhibitor 1)
- TRIM29 (tripartite motif containing 29)
- ITGA6 (integrin subunit alpha 6)
- HTRA1 (HtrA serine peptidase 1)
- SPARC (secreted protein acidic and cysteine rich)
- MMP3 (matrix metallopeptidase 3)
- MT1X (metallothionein 1X)
- AKR1C2 (aldo-keto reductase family 1 member C2)
- SMPD4 (sphingomyelin phosphodiesterase 4)
- COL2A1 (collagen type II alpha 1 chain)
- ID3 (inhibitor of DNA binding 3)
- COL1A1 (collagen type I alpha 1 chain)
- TIMP3 (TIMP metallopeptidase inhibitor 3)
- JAG1 (jagged canonical Notch ligand 1)
- S100A2 (S100 calcium binding protein A2)
- MYLK (myosin light chain kinase)
- DST (dystonin)
- AREG (amphiregulin)
- SPRR1A (small proline rich protein 1A)
- S100A7A (S100 calcium binding protein A7A)
- PTHLH (parathyroid hormone like hormone)
